Organism: Candida dubliniensis CD36
Source: Gene Ontology annotations
Aspect: biological process
Evidence codes: IEA electronic annotation

Genes annotated directly: acts upstream of or within, IEA (6):
OGG1 RAD14 RAD16 RAD23 RAD5 RAD7

Further genes annotated to more specific terms (6):
CD36_02230, CD36_13030, CD36_35075, CD36_82760, RAD1, RAD2

GO term: nucleotide-excision repair
A DNA repair process in which a small region of the strand surrounding the damage is removed from the DNA helix as an oligonucleotide. The small gap left in the DNA helix is filled in by the sequential action of DNA polymerase and DNA ligase. Nucleotide excision repair recognizes a wide range of substrates, including damage caused by UV irradiation (pyrimidine dimers and 6-4 photoproducts) and chemicals (intrastrand cross-links and bulky adducts).
Identifier: GO:0006289
Synonyms: NER; pyrimidine-dimer repair, DNA damage excision
Parent terms: is a DNA repair
Child terms with annotated genes: pyrimidine dimer repair by nucleotide-excision repair (1); transcription-coupled nucleotide-excision repair (2); global genome nucleotide-excision repair (1); nucleotide-excision repair involved in interstrand cross-link repair (5)
